# Depression

Organism: Homo sapiens
Source: Enrichr library PheWeb 2019
Set type: genes mapped to variants associated with a trait
Resource: http://pheweb.sph.umich.edu/

Genes (25):
ALPK3, NCAM2, WFS1, RP11-176H8.1, FAM156A, SLC23A2, ITSN2, NSG1, RB1CC1, PROM2, MKI67, EGLN3, DLGAP2, MALRD1, ADGRD1, RGL1, SEC14L3, NTM, HEATR5A, DTD2, SLC28A1, ARL5B, FOXP1, COL19A1, PLEK2
